# inositol diphosphate pentakisphosphate diphosphatase activity

Organism: Drosophila melanogaster
Source: Gene Ontology annotations
Aspect: molecular function
Evidence codes: IDA direct assay

Catalysis of the reaction: diphospho-1D-myo-inositol pentakisphosphate + H2O = 1D-myo-inositol hexakisphosphate + phosphate.

Genes annotated directly (1):
- Aps (Aps pyrophosphatase): enables, IDA PMID:20394834

Identifier: GO:0052842
Parent terms: is a diphosphoinositol-polyphosphate diphosphatase activity
Child terms with annotated genes: inositol-5-diphosphate-1,2,3,4,6-pentakisphosphate diphosphatase activity (1)
